Organism: Drosophila melanogaster
Source: FlyEnrichr library GO Biological Process GeneRIF
Set type: genes linked to the term through PubMed papers that mention both

Genes (20):
- Yp2 (Yolk protein 2)
- Yp1 (Yolk protein 1)
- Diap1 (Death-associated inhibitor of apoptosis 1)
- Apc2 (Adenomatous polyposis coli 2)
- z (zeste)
- Acf (ATP-dependent chromatin assembly factor large subunit)
- bb8 (big bubble 8)
- Madm (MLF1-adaptor molecule)
- Socs36E (Suppressor of cytokine signaling at 36E)
- robo1 (roundabout 1)
- Src64B (Src oncogene at 64B)
- DCTN2-p50 (Dynactin 2, p50 subunit)
- Act5C (Actin 5C)
- piwi (P-element induced wimpy testis)
- Cds (CDP-diacylglycerol synthase)
- hop (hopscotch)
- Orco (Odorant receptor co-receptor)
- chic (chickadee)
- bel (belle)
- Yp3 (Yolk protein 3)

Set: male germ-line cyst formation (GO:0048136)
